Organism: Drosophila melanogaster
Source: Gene Ontology annotations
Aspect: biological process
Evidence codes: IBA biological aspect of ancestor; IEA electronic annotation

Genes annotated directly (1):
- CG6153 (uncharacterized protein): involved in, IBA; IEA

GO term: positive regulation of megakaryocyte differentiation
Any process that activates or increases the frequency, rate or extent of megakaryocyte differentiation.
Identifier: GO:0045654
Synonyms: up regulation of megakaryocyte differentiation; up-regulation of megakaryocyte differentiation; upregulation of megakaryocyte differentiation
Parent terms: is a positive regulation of myeloid cell differentiation; is a regulation of megakaryocyte differentiation
Regulates: positively regulates megakaryocyte differentiation
